Organism: Homo sapiens
Source: Harmonizome dataset Pathway Commons Protein-Protein Interactions
Set type: interacting protein
Association: protein-protein associations from low-throughput or high-throughput protein-protein interaction data
Measurement: association by data aggregation

Genes (2):
- SUMF2 (sulfatase modifying factor 2)
- SUMF1 (sulfatase modifying factor 1)

Set: ARSG
arylsulfatase G. The protein encoded by this gene belongs to the sulfatase enzyme family. Sulfatases hydrolyze sulfate esters from sulfated steroids, carbohydrates, proteoglycans, and glycolipids. They are involved in hormone biosynthesis, modulation of cell signaling, and degradation of macromolecules. This protein displays arylsulfatase activity at acidic pH, as is typical of lysosomal sulfatases, and has been shown to localize in the lysosomes. Alternatively spliced transcript variants have been found for this gene. [provided by RefSeq, Jun 2012] (NCBI Entrez Gene Database, 22901)
Link: http://www.ncbi.nlm.nih.gov/gene/22901
